WAY-386802
Homo sapiens, Probes & Drugs

Targets (8):
- RAD51 (RAD51 recombinase): biochemical pActivity 5.47
- LMNA (lamin A/C): biochemical pActivity 4.55
- HPGD (15-hydroxyprostaglandin dehydrogenase): biochemical pActivity 4.5
- ALDH1A1 (aldehyde dehydrogenase 1 family member A1): biochemical pActivity 4.65
- DNAB: biochemical pActivity 5.42
- MAPK1 (mitogen-activated protein kinase 1): biochemical pActivity 4.4
- PTPN11 (protein tyrosine phosphatase non-receptor type 11): biochemical pActivity 4.7
- RORC (RAR related orphan receptor C): biochemical pActivity 8.3
